ATPase activator activity (GO:0001671)
Mus musculus, miEAA, GO Annotations indirect mature

microRNAs (48):
mmu-miR-101b-3p mmu-miR-466q mmu-miR-1968-5p mmu-miR-26a-5p mmu-miR-181a-5p mmu-miR-541-5p mmu-miR-466f-3p mmu-miR-706 mmu-miR-467a-5p mmu-miR-743b-3p mmu-miR-155-3p mmu-miR-425-5p mmu-miR-466i-3p mmu-miR-804 mmu-let-7b-5p mmu-miR-297a-5p mmu-miR-1927 mmu-miR-301a-3p mmu-miR-7b-5p mmu-miR-362-5p mmu-miR-17-5p mmu-miR-466m-3p mmu-miR-292a-3p mmu-miR-9-5p mmu-miR-324-3p
mmu-miR-759 mmu-miR-329-3p mmu-miR-5135 mmu-miR-3102-3p mmu-miR-362-3p mmu-miR-101a-3p mmu-miR-412-3p mmu-miR-665-3p mmu-miR-1983 mmu-miR-340-5p mmu-miR-743a-3p mmu-miR-140-5p mmu-miR-3065-5p mmu-miR-3089-5p mmu-miR-101c mmu-miR-24-3p mmu-miR-466o-3p mmu-miR-149-5p mmu-miR-1195 mmu-miR-290a-3p mmu-miR-128-3p mmu-miR-378a-3p mmu-miR-190a-5p
